Organism: Mus musculus
Source: CellMarker 2.0
Tissue: Adrenal gland
Condition: normal

Marker genes (1):
- Star (steroidogenic acute regulatory protein): experiment (PMID 34493726)

Cell type: Zona reticularis cell, Adrenal gland
Papers: Single-nuclei transcriptomes from human adrenal gland reveal distinct cellular identities of low and high-risk neuroblastoma tumors. Nature communications 2021 (PMID 34493726)
